microRNA set: NONHSAG008297
Species: Homo sapiens
Database: miEAA, NPInter mature

microRNAs (4):
hsa-miR-339-5p, hsa-miR-1298-5p, hsa-miR-1249-3p, hsa-miR-375-3p
